# L-lysine N6-acetyltransferase activity, acting on acetyl phosphate as donor

Organism: Macaca mulatta
Source: Gene Ontology annotations
Aspect: molecular function
Evidence codes: IEA electronic annotation; ISS sequence or structural similarity

Catalysis of the reaction: acetyl phosphate + L-lysine = phosphate + N6-acetyl-L-lysine.

Genes annotated directly (4):
- KAT2B (lysine acetyltransferase 2B): enables, IEA
- EP300 (E1A binding protein p300): enables, IEA
- ESCO2 (establishment of sister chromatid cohesion N-acetyltransferase 2): enables, IEA
- ATAT1 (alpha tubulin acetyltransferase 1): enables, ISS

Identifier: GO:0004468
Synonyms: lysine acetyltransferase activity; lysine N-acetyltransferase activity, acting on acetyl phosphate as donor
Parent terms: is a L-amino-acid N-acetyltransferase activity
